ZNF398 (zinc finger protein 398)
Homo sapiens, ChEA3 tissue library, colon

Content: genes co-expressed with the factor in samples of this tissue

Co-expressed genes (300):
ICE1, ZNF236, WDR43, RANBP2, RBAK, TXNRD3, AHCTF1, HECTD1, TOPBP1, GAPVD1, SMC3, BAZ1B, ZMYM1, TNPO3, TTF1, TNPO1, CCSAP, TRIM33, TGS1, NUP205, NAA15, FBXW11, ZNF286A, MAK16, SMARCAD1,
MATR3, CHD8, ZNF79, KNL1, PLEKHA8, PCM1, PDS5A, CENPF, NSD1, PMS2, NOC3L, UBE3A, UTP20, DDX31, LIN54, RIF1, SMIM13, RC3H2, CPAP, ACTR8, CENPE, ANAPC1, NEMF, FAF1, SOCS7,
EARS2, TCF20, TRIM23, TASOR2, TPR, FANCM, CKAP5, ALKBH8, BDP1, TRIM37, TAF5, AC096949.1, CAMSAP1, TTC27, ZZZ3, NAA35, ZNF770, LRRC58, MAP2K4, INTS2, DDX21, MBLAC2, MED1, WAPL, TOP2B,
ZNF510, PHKA1, SBNO1, USP1, ATL2, ZNF280C, REST, GMPS, NFXL1, DNA2, SLF2, NAA25, SLC39A6, TLK2, BRAP, POLR2B, BLM, RLIM, DTL, WDR75, POLH, POLR3B, MSH2, BCLAF1, ZNF146,
AGPAT5, WDHD1, CDK13, PTPN11, UBR1, KIF11, NUP50, WDR36, CAND1, MLH3, WDCP, RFWD3, NUP133, EXOC5, SPAST, PAXIP1, MCM9, TMX2P1, NF2, RBBP8, AQR, ERCC3, FAM169A, FBXO45, MGA,
UBE3C, EIF4B, C2orf69, NEDD1, WDR3, URI1, NCBP1, DCUN1D3, MIOS, URB2, LRPPRC, SOCS5, RBM27, PCGF6, ZBTB6, DCLRE1A, ESF1, SUPT16H, EXO1, ADAM17, EIF3A, TMED8, CDCA2, POGK, AL109923.1,
C4orf46, BEND3, ATMIN, BRD7, HAUS6, MSH6, ZNF367, MOB1B, ZBTB35, DNAJC9, IPO5, XPO5, MIS18BP1, SASS6, DHX9, TMEM64, DLGAP5, ZNF12, ZNF484, SP4, AMER1, MAP3K4, LMBR1, ZFYVE9, APPL1,
CAPRIN1, GNPDA2, SLC39A9, EML5, ERCC6L2, ASPM, ALMS1, POLR1B, PPAT, KIF24, CCDC43, IPO7, OPA1, RRN3, RBBP4, CFAP97, KDM1A, SNRNP48, TMPO, PGAM5, ZNF670, NCKAP1, XPO1, DENR, RFC1,
MLLT10, GTF2F2, CDK5RAP2, RAD50, MED13, MINDY2, CEP192, MIB1, ASCC3, BBX, ERCC6L, DIS3L, SMARCA5, CDYL, UBA6, CARNMT1, UXS1, GATC, ZFP1, ORC1, RP11-598P20.3, NUP160, POLR1F, RAET1K, RRP1B,
RABEP1, ZNF644, MAN1A2, BLTP2, UHMK1, RO60, DIS3, ZBED6, LRP6, SMAD5, AGGF1, DYNC1H1, RP11-723O4.6, CLTC, AASDH, KIF14, CLASP1, ZNF106, NBAS, CAMSAP2, GEMIN5, TOPORS, TEX10, ZBTB41, SMARCC1,
PALB2, RGPD8, VWA8, THAP5, PCNT, RNF169, ZNF184, FEM1B, DHX40, ABCE1, HEATR6, CHML, IARS1, TRIT1, RAD54B, XRN2, AK3P3, CUL1, INO80, NEIL3, MCTS2, ETAA1, NUP155, RAD54L2, SRSF1,
RIOK1, LSM11, MINAR1, MTMR12, EPHA1, PALS2, ESCO1, CCNB3, EDRF1, RLF, NCAPG2, VRK1, CBFB, PCDHAC2, TRIM35, PLK4, INVS, SNW1, NCAPG, NUP98, CLOCK, NCAPD3, MCM10, CHEK1, CDC7
